Set: Round Cell Liposarcoma
Species: Homo sapiens
Database: Harmonizome dataset DisGeNET Gene-Disease Associations
Link: https://www.disgenet.org/browser/0/1/0/C0334471
Set type: disease
Association: gene-disease associations curated from genetic association studies
Measurement: genetic association by data aggregation from genome-wide association and other genetic association studies

Genes (17):
PRAME CDKN1B DDIT3 MAGEA3 CTAG2 CD6 PIK3CA MXI1 CIB1 PIK3CB CD34 MAD2L1 PIK3CD TP53 SSX2 PIK3CG FUS
